Organism: Mus musculus
Source: miEAA, miRWalk GO mature

microRNAs (14):
- mmu-miR-15a-5p
- mmu-miR-298-5p
- mmu-miR-301b-3p
- mmu-miR-146a-5p
- mmu-miR-541-5p
- mmu-miR-7b-5p
- mmu-miR-19b-3p
- mmu-miR-9-5p
- mmu-miR-351-5p
- mmu-miR-375-3p
- mmu-miR-125b-5p
- mmu-mir-483
- mmu-miR-425-5p
- mmu-miR-34b-5p

microRNA set: GO0033209 tumor necrosis factor mediated signaling pathway
